Organism: Homo sapiens
Source: miEAA, KEGG mature

microRNAs (1717):
hsa-let-7a-2-3p hsa-let-7a-3p hsa-let-7a-5p hsa-let-7b-5p hsa-let-7c-3p hsa-let-7c-5p hsa-let-7d-5p hsa-let-7e-5p hsa-let-7f-5p hsa-let-7g-3p hsa-let-7g-5p hsa-let-7i-5p hsa-miR-1-3p hsa-miR-1-5p hsa-miR-100-3p hsa-miR-100-5p hsa-miR-101-3p hsa-miR-103a-2-5p hsa-miR-103a-3p hsa-miR-103b hsa-miR-105-5p hsa-miR-106a-3p hsa-miR-106a-5p hsa-miR-106b-3p hsa-miR-106b-5p
hsa-miR-107 hsa-miR-10a-5p hsa-miR-10b-5p hsa-miR-1178-3p hsa-miR-1180-5p hsa-miR-1181 hsa-miR-1183 hsa-miR-1184 hsa-miR-1193 hsa-miR-1197 hsa-miR-1199-3p hsa-miR-1199-5p hsa-miR-1200 hsa-miR-1202 hsa-miR-1203 hsa-miR-1207-3p hsa-miR-1207-5p hsa-miR-1208 hsa-miR-122-5p hsa-miR-1224-5p hsa-miR-1225-3p hsa-miR-1226-5p hsa-miR-1228-3p hsa-miR-1228-5p hsa-miR-1229-3p
hsa-miR-122b-3p hsa-miR-122b-5p hsa-miR-1233-3p hsa-miR-1233-5p hsa-miR-1234-3p hsa-miR-1236-3p hsa-miR-1237-3p hsa-miR-1237-5p hsa-miR-1238-5p hsa-miR-124-3p hsa-miR-124-5p hsa-miR-1243 hsa-miR-1245a hsa-miR-1246 hsa-miR-1247-3p hsa-miR-1248 hsa-miR-1249-3p hsa-miR-1249-5p hsa-miR-1251-5p hsa-miR-1252-3p hsa-miR-1252-5p hsa-miR-1253 hsa-miR-1255a hsa-miR-1255b-2-3p hsa-miR-1255b-5p
hsa-miR-1257 hsa-miR-1258 hsa-miR-125a-3p hsa-miR-125a-5p hsa-miR-125b-5p hsa-miR-126-3p hsa-miR-126-5p hsa-miR-1260b hsa-miR-1262 hsa-miR-1263 hsa-miR-1264 hsa-miR-1265 hsa-miR-1266-3p hsa-miR-1266-5p hsa-miR-1267 hsa-miR-1268a hsa-miR-1268b hsa-miR-1270 hsa-miR-1271-5p hsa-miR-1272 hsa-miR-1273h-3p hsa-miR-1273h-5p hsa-miR-1276 hsa-miR-1277-3p hsa-miR-1277-5p
hsa-miR-1278 hsa-miR-128-1-5p hsa-miR-128-2-5p hsa-miR-128-3p hsa-miR-1281 hsa-miR-1283 hsa-miR-1284 hsa-miR-1285-3p hsa-miR-1287-3p hsa-miR-1288-3p hsa-miR-1288-5p hsa-miR-1289 hsa-miR-129-1-3p hsa-miR-129-2-3p hsa-miR-129-5p hsa-miR-1292-3p hsa-miR-1292-5p hsa-miR-1293 hsa-miR-1294 hsa-miR-1295b-5p hsa-miR-1296-3p hsa-miR-1296-5p hsa-miR-1297 hsa-miR-1299 hsa-miR-1301-3p
hsa-miR-1303 hsa-miR-1304-3p hsa-miR-1304-5p hsa-miR-1305 hsa-miR-1306-5p hsa-miR-1307-3p hsa-miR-130a-3p hsa-miR-130b-3p hsa-miR-130b-5p hsa-miR-132-3p hsa-miR-1321 hsa-miR-1323 hsa-miR-133a-3p hsa-miR-133a-5p hsa-miR-133b hsa-miR-134-5p hsa-miR-1343-3p hsa-miR-1343-5p hsa-miR-135a-5p hsa-miR-135b-3p hsa-miR-135b-5p hsa-miR-136-5p hsa-miR-137-3p hsa-miR-138-1-3p hsa-miR-138-2-3p
hsa-miR-138-5p hsa-miR-139-3p hsa-miR-139-5p hsa-miR-140-5p hsa-miR-141-3p hsa-miR-142-3p hsa-miR-142-5p hsa-miR-143-3p hsa-miR-143-5p hsa-miR-144-3p hsa-miR-145-3p hsa-miR-145-5p hsa-miR-1468-3p hsa-miR-1469 hsa-miR-146a-5p hsa-miR-146b-3p hsa-miR-146b-5p hsa-miR-1470 hsa-miR-147a hsa-miR-148a-3p hsa-miR-148a-5p hsa-miR-148b-3p hsa-miR-148b-5p hsa-miR-149-3p hsa-miR-149-5p
hsa-miR-150-5p hsa-miR-151a-3p hsa-miR-151a-5p hsa-miR-151b hsa-miR-152-3p hsa-miR-153-3p hsa-miR-1537-3p hsa-miR-1537-5p hsa-miR-1539 hsa-miR-154-5p hsa-miR-155-3p hsa-miR-155-5p hsa-miR-15a-3p hsa-miR-15a-5p hsa-miR-15b-3p hsa-miR-15b-5p hsa-miR-16-1-3p hsa-miR-16-2-3p hsa-miR-16-5p hsa-miR-17-3p hsa-miR-17-5p hsa-miR-181a-5p hsa-miR-181b-2-3p hsa-miR-181b-3p hsa-miR-181b-5p
hsa-miR-181c-3p hsa-miR-181c-5p hsa-miR-181d-5p hsa-miR-182-3p hsa-miR-182-5p hsa-miR-1825 hsa-miR-1827 hsa-miR-183-5p hsa-miR-184 hsa-miR-185-3p hsa-miR-185-5p hsa-miR-186-3p hsa-miR-186-5p hsa-miR-187-5p hsa-miR-188-5p hsa-miR-18a-3p hsa-miR-18a-5p hsa-miR-18b-5p hsa-miR-1908-3p hsa-miR-1908-5p hsa-miR-1909-3p hsa-miR-190a-3p hsa-miR-190a-5p hsa-miR-190b-5p hsa-miR-191-3p
hsa-miR-191-5p hsa-miR-1910-3p hsa-miR-1911-3p hsa-miR-1912-3p hsa-miR-1913 hsa-miR-1914-3p hsa-miR-1915-3p hsa-miR-1915-5p hsa-miR-192-3p hsa-miR-192-5p hsa-miR-193a-3p hsa-miR-193a-5p hsa-miR-193b-3p hsa-miR-193b-5p hsa-miR-194-5p hsa-miR-195-3p hsa-miR-195-5p hsa-miR-196a-5p hsa-miR-196b-3p hsa-miR-196b-5p hsa-miR-197-3p hsa-miR-197-5p hsa-miR-1972 hsa-miR-1976 hsa-miR-198
hsa-miR-199a-3p hsa-miR-199a-5p hsa-miR-199b-5p hsa-miR-19a-3p hsa-miR-19a-5p hsa-miR-19b-1-5p hsa-miR-19b-2-5p hsa-miR-19b-3p hsa-miR-200a-3p hsa-miR-200a-5p hsa-miR-200b-3p hsa-miR-200b-5p hsa-miR-200c-3p hsa-miR-202-3p hsa-miR-203a-3p hsa-miR-203a-5p hsa-miR-203b-3p hsa-miR-204-3p hsa-miR-204-5p hsa-miR-205-3p hsa-miR-205-5p hsa-miR-2052 hsa-miR-2054 hsa-miR-206 hsa-miR-208a-3p
hsa-miR-208a-5p hsa-miR-208b-3p hsa-miR-208b-5p hsa-miR-20a-5p hsa-miR-20b-3p hsa-miR-20b-5p hsa-miR-21-3p hsa-miR-21-5p hsa-miR-210-3p hsa-miR-210-5p hsa-miR-211-3p hsa-miR-211-5p hsa-miR-2110 hsa-miR-2113 hsa-miR-2114-3p hsa-miR-2115-5p hsa-miR-2116-3p hsa-miR-2117 hsa-miR-212-3p hsa-miR-214-3p hsa-miR-214-5p hsa-miR-215-3p hsa-miR-215-5p hsa-miR-216a-3p hsa-miR-216a-5p
hsa-miR-216b-3p hsa-miR-216b-5p hsa-miR-218-1-3p hsa-miR-218-5p hsa-miR-219a-1-3p hsa-miR-219a-5p hsa-miR-219b-3p hsa-miR-22-3p hsa-miR-221-3p hsa-miR-221-5p hsa-miR-222-3p hsa-miR-223-3p hsa-miR-223-5p hsa-miR-224-3p hsa-miR-224-5p hsa-miR-2276-3p hsa-miR-2276-5p hsa-miR-2277-3p hsa-miR-2355-3p hsa-miR-2355-5p hsa-miR-2392 hsa-miR-23a-3p hsa-miR-23a-5p hsa-miR-23b-3p hsa-miR-23b-5p
hsa-miR-24-2-5p hsa-miR-24-3p hsa-miR-2467-3p hsa-miR-2467-5p hsa-miR-25-3p hsa-miR-25-5p hsa-miR-2681-5p hsa-miR-2682-3p hsa-miR-2682-5p hsa-miR-26a-1-3p hsa-miR-26a-5p hsa-miR-26b-3p hsa-miR-26b-5p hsa-miR-27a-3p hsa-miR-27a-5p hsa-miR-27b-3p hsa-miR-28-3p hsa-miR-28-5p hsa-miR-2861 hsa-miR-296-3p hsa-miR-297 hsa-miR-298 hsa-miR-299-5p hsa-miR-29a-3p hsa-miR-29b-1-5p
hsa-miR-29b-3p hsa-miR-29c-3p hsa-miR-300 hsa-miR-301a-3p hsa-miR-301b-3p hsa-miR-302a-3p hsa-miR-302a-5p hsa-miR-302b-3p hsa-miR-302c-3p hsa-miR-302c-5p hsa-miR-302d-3p hsa-miR-302e hsa-miR-302f hsa-miR-3074-3p hsa-miR-3074-5p hsa-miR-30a-3p hsa-miR-30a-5p hsa-miR-30b-3p hsa-miR-30b-5p hsa-miR-30c-5p hsa-miR-30d-3p hsa-miR-30d-5p hsa-miR-30e-3p hsa-miR-30e-5p hsa-miR-31-5p
hsa-miR-3116 hsa-miR-3118 hsa-miR-3120-3p hsa-miR-3120-5p hsa-miR-3121-3p hsa-miR-3122 hsa-miR-3123 hsa-miR-3124-3p hsa-miR-3125 hsa-miR-3126-5p hsa-miR-3127-5p hsa-miR-3130-3p hsa-miR-3130-5p hsa-miR-3132 hsa-miR-3133 hsa-miR-3134 hsa-miR-3135a hsa-miR-3135b hsa-miR-3136-5p hsa-miR-3137 hsa-miR-3138 hsa-miR-3139 hsa-miR-3140-3p hsa-miR-3143 hsa-miR-3147
hsa-miR-3148 hsa-miR-3149 hsa-miR-3150a-3p hsa-miR-3150b-3p hsa-miR-3153 hsa-miR-3154 hsa-miR-3155a hsa-miR-3155b hsa-miR-3156-3p hsa-miR-3157-5p hsa-miR-3159 hsa-miR-3160-3p hsa-miR-3163 hsa-miR-3164 hsa-miR-3165 hsa-miR-3166 hsa-miR-3169 hsa-miR-3170 hsa-miR-3171 hsa-miR-3173-3p hsa-miR-3175 hsa-miR-3176 hsa-miR-3177-5p hsa-miR-3179 hsa-miR-3180
hsa-miR-3180-3p hsa-miR-3180-5p hsa-miR-3182 hsa-miR-3183 hsa-miR-3184-3p hsa-miR-3184-5p hsa-miR-3187-3p hsa-miR-3187-5p hsa-miR-3188 hsa-miR-3189-3p hsa-miR-3189-5p hsa-miR-3190-5p hsa-miR-3191-5p hsa-miR-3192-5p hsa-miR-3194-3p hsa-miR-3196 hsa-miR-3198 hsa-miR-3199 hsa-miR-32-3p hsa-miR-32-5p hsa-miR-3200-5p hsa-miR-3202 hsa-miR-320a-3p hsa-miR-320b hsa-miR-320c
hsa-miR-320d hsa-miR-323a-3p hsa-miR-323a-5p hsa-miR-323b-3p hsa-miR-324-3p hsa-miR-324-5p hsa-miR-325 hsa-miR-326 hsa-miR-328-5p hsa-miR-329-3p hsa-miR-330-5p hsa-miR-331-3p hsa-miR-331-5p hsa-miR-335-3p hsa-miR-335-5p hsa-miR-337-3p hsa-miR-338-3p hsa-miR-338-5p hsa-miR-339-3p hsa-miR-33a-3p hsa-miR-33a-5p hsa-miR-33b-5p hsa-miR-340-3p hsa-miR-340-5p hsa-miR-342-3p
hsa-miR-342-5p hsa-miR-345-5p hsa-miR-346 hsa-miR-34a-3p hsa-miR-34a-5p hsa-miR-34b-3p hsa-miR-34b-5p hsa-miR-34c-5p hsa-miR-3529-5p hsa-miR-3605-5p hsa-miR-3606-3p hsa-miR-3609 hsa-miR-361-3p hsa-miR-361-5p hsa-miR-3612 hsa-miR-3613-3p hsa-miR-3614-3p hsa-miR-3616-3p hsa-miR-3616-5p hsa-miR-3617-5p hsa-miR-3619-3p hsa-miR-3619-5p hsa-miR-362-3p hsa-miR-3620-3p hsa-miR-3622a-3p
hsa-miR-3622b-3p hsa-miR-3622b-5p hsa-miR-363-3p hsa-miR-363-5p hsa-miR-3648 hsa-miR-3652 hsa-miR-3655 hsa-miR-3658 hsa-miR-3659 hsa-miR-365a-3p hsa-miR-365a-5p hsa-miR-365b-3p hsa-miR-365b-5p hsa-miR-3662 hsa-miR-3663-3p hsa-miR-3663-5p hsa-miR-3664-5p hsa-miR-3665 hsa-miR-3666 hsa-miR-3667-3p hsa-miR-3668 hsa-miR-367-3p hsa-miR-367-5p hsa-miR-3671 hsa-miR-3672
hsa-miR-3675-3p hsa-miR-3678-3p hsa-miR-3678-5p hsa-miR-3679-3p hsa-miR-3681-3p hsa-miR-3682-3p hsa-miR-3682-5p hsa-miR-3686 hsa-miR-3688-5p hsa-miR-3689a-3p hsa-miR-3689b-3p hsa-miR-3689c hsa-miR-3689d hsa-miR-369-3p hsa-miR-3690 hsa-miR-3692-3p hsa-miR-370-3p hsa-miR-3714 hsa-miR-371a-3p hsa-miR-371a-5p hsa-miR-371b-3p hsa-miR-371b-5p hsa-miR-372-3p hsa-miR-372-5p hsa-miR-373-3p
hsa-miR-373-5p hsa-miR-374a-3p hsa-miR-374a-5p hsa-miR-374b-3p hsa-miR-374b-5p hsa-miR-375-3p hsa-miR-376a-2-5p hsa-miR-376a-3p hsa-miR-376b-3p hsa-miR-376c-3p hsa-miR-377-3p hsa-miR-377-5p hsa-miR-378a-3p hsa-miR-378a-5p hsa-miR-378b hsa-miR-378c hsa-miR-378d hsa-miR-378e hsa-miR-378f hsa-miR-378h hsa-miR-378i hsa-miR-379-3p hsa-miR-379-5p hsa-miR-380-3p hsa-miR-380-5p
hsa-miR-381-3p hsa-miR-381-5p hsa-miR-382-3p hsa-miR-382-5p hsa-miR-383-5p hsa-miR-3907 hsa-miR-3908 hsa-miR-3910 hsa-miR-3911 hsa-miR-3913-5p hsa-miR-3915 hsa-miR-3916 hsa-miR-3919 hsa-miR-3922-3p hsa-miR-3922-5p hsa-miR-3924 hsa-miR-3925-3p hsa-miR-3926 hsa-miR-3927-3p hsa-miR-3927-5p hsa-miR-3928-3p hsa-miR-3929 hsa-miR-3934-5p hsa-miR-3935 hsa-miR-3937
hsa-miR-3940-3p hsa-miR-3940-5p hsa-miR-3941 hsa-miR-3942-5p hsa-miR-3943 hsa-miR-3960 hsa-miR-3972 hsa-miR-3973 hsa-miR-3975 hsa-miR-3976 hsa-miR-409-3p hsa-miR-410-3p hsa-miR-410-5p hsa-miR-411-3p hsa-miR-411-5p hsa-miR-412-3p hsa-miR-422a hsa-miR-423-3p hsa-miR-423-5p hsa-miR-424-5p hsa-miR-425-5p hsa-miR-4252 hsa-miR-4254 hsa-miR-4255 hsa-miR-4257
hsa-miR-4260 hsa-miR-4261 hsa-miR-4264 hsa-miR-4265 hsa-miR-4266 hsa-miR-4267 hsa-miR-4268 hsa-miR-4270 hsa-miR-4271 hsa-miR-4272 hsa-miR-4274 hsa-miR-4275 hsa-miR-4276 hsa-miR-4277 hsa-miR-4279 hsa-miR-4280 hsa-miR-4281 hsa-miR-4282 hsa-miR-4284 hsa-miR-4286 hsa-miR-4287 hsa-miR-4288 hsa-miR-4289 hsa-miR-429 hsa-miR-4290
hsa-miR-4291 hsa-miR-4292 hsa-miR-4293 hsa-miR-4294 hsa-miR-4295 hsa-miR-4296 hsa-miR-4300 hsa-miR-4301 hsa-miR-4302 hsa-miR-4303 hsa-miR-4304 hsa-miR-4306 hsa-miR-4308 hsa-miR-4309 hsa-miR-431-5p hsa-miR-4310 hsa-miR-4311 hsa-miR-4313 hsa-miR-4314 hsa-miR-4316 hsa-miR-4317 hsa-miR-432-3p hsa-miR-432-5p hsa-miR-4322 hsa-miR-4323
hsa-miR-4325 hsa-miR-4328 hsa-miR-4329 hsa-miR-433-3p hsa-miR-433-5p hsa-miR-4330 hsa-miR-4418 hsa-miR-4420 hsa-miR-4421 hsa-miR-4423-5p hsa-miR-4424 hsa-miR-4425 hsa-miR-4426 hsa-miR-4428 hsa-miR-4429 hsa-miR-4430 hsa-miR-4432 hsa-miR-4433a-3p hsa-miR-4433b-3p hsa-miR-4434 hsa-miR-4435 hsa-miR-4436a hsa-miR-4436b-3p hsa-miR-4438 hsa-miR-4439
hsa-miR-4441 hsa-miR-4443 hsa-miR-4446-3p hsa-miR-4446-5p hsa-miR-4447 hsa-miR-4450 hsa-miR-4451 hsa-miR-4452 hsa-miR-4453 hsa-miR-4454 hsa-miR-4455 hsa-miR-4457 hsa-miR-4458 hsa-miR-4463 hsa-miR-4464 hsa-miR-4465 hsa-miR-4467 hsa-miR-4468 hsa-miR-4469 hsa-miR-4472 hsa-miR-4473 hsa-miR-4474-3p hsa-miR-4474-5p hsa-miR-4476 hsa-miR-4477a
hsa-miR-4478 hsa-miR-448 hsa-miR-4481 hsa-miR-4482-5p hsa-miR-4483 hsa-miR-4485-5p hsa-miR-4487 hsa-miR-4488 hsa-miR-4489 hsa-miR-4492 hsa-miR-4493 hsa-miR-4494 hsa-miR-4495 hsa-miR-4496 hsa-miR-4498 hsa-miR-4499 hsa-miR-449a hsa-miR-449b-3p hsa-miR-449b-5p hsa-miR-449c-5p hsa-miR-4500 hsa-miR-4501 hsa-miR-4503 hsa-miR-4504 hsa-miR-4505
hsa-miR-450a-1-3p hsa-miR-450a-2-3p hsa-miR-450a-5p hsa-miR-4510 hsa-miR-4513 hsa-miR-4516 hsa-miR-4517 hsa-miR-4518 hsa-miR-4519 hsa-miR-451a hsa-miR-451b hsa-miR-452-5p hsa-miR-4521 hsa-miR-4522 hsa-miR-4524a-3p hsa-miR-4524a-5p hsa-miR-4524b-5p hsa-miR-4525 hsa-miR-4527 hsa-miR-4529-5p hsa-miR-4530 hsa-miR-4531 hsa-miR-4533 hsa-miR-4534 hsa-miR-4537
hsa-miR-4538 hsa-miR-454-3p hsa-miR-454-5p hsa-miR-455-3p hsa-miR-455-5p hsa-miR-4632-3p hsa-miR-4632-5p hsa-miR-4633-3p hsa-miR-4635 hsa-miR-4638-3p hsa-miR-4638-5p hsa-miR-4639-3p hsa-miR-4639-5p hsa-miR-4640-5p hsa-miR-4641 hsa-miR-4642 hsa-miR-4643 hsa-miR-4644 hsa-miR-4645-5p hsa-miR-4646-5p hsa-miR-4647 hsa-miR-4648 hsa-miR-4649-3p hsa-miR-4649-5p hsa-miR-4650-3p
hsa-miR-4650-5p hsa-miR-4651 hsa-miR-4654 hsa-miR-4655-5p hsa-miR-4658 hsa-miR-4659a-3p hsa-miR-4659b-3p hsa-miR-466 hsa-miR-4660 hsa-miR-4661-5p hsa-miR-4662a-5p hsa-miR-4662b hsa-miR-4664-5p hsa-miR-4666a-3p hsa-miR-4666a-5p hsa-miR-4667-5p hsa-miR-4668-3p hsa-miR-4668-5p hsa-miR-4670-3p hsa-miR-4672 hsa-miR-4673 hsa-miR-4676-5p hsa-miR-4677-3p hsa-miR-4678 hsa-miR-4681
hsa-miR-4682 hsa-miR-4684-3p hsa-miR-4684-5p hsa-miR-4685-3p hsa-miR-4685-5p hsa-miR-4688 hsa-miR-4689 hsa-miR-4690-3p hsa-miR-4690-5p hsa-miR-4691-3p hsa-miR-4691-5p hsa-miR-4693-5p hsa-miR-4694-3p hsa-miR-4694-5p hsa-miR-4695-3p hsa-miR-4695-5p hsa-miR-4697-5p hsa-miR-4698 hsa-miR-4699-3p hsa-miR-4700-3p hsa-miR-4700-5p hsa-miR-4701-3p hsa-miR-4701-5p hsa-miR-4703-5p hsa-miR-4704-3p
hsa-miR-4705 hsa-miR-4706 hsa-miR-4707-3p hsa-miR-4708-3p hsa-miR-4708-5p hsa-miR-4709-3p hsa-miR-4710 hsa-miR-4711-3p hsa-miR-4711-5p hsa-miR-4712-5p hsa-miR-4713-5p hsa-miR-4715-3p hsa-miR-4715-5p hsa-miR-4716-3p hsa-miR-4716-5p hsa-miR-4717-3p hsa-miR-4718 hsa-miR-4719 hsa-miR-4720-3p hsa-miR-4721 hsa-miR-4722-3p hsa-miR-4722-5p hsa-miR-4723-3p hsa-miR-4724-3p hsa-miR-4724-5p
hsa-miR-4725-3p hsa-miR-4725-5p hsa-miR-4726-3p hsa-miR-4726-5p hsa-miR-4728-5p hsa-miR-4729 hsa-miR-4731-3p hsa-miR-4731-5p hsa-miR-4732-5p hsa-miR-4735-3p hsa-miR-4735-5p hsa-miR-4736 hsa-miR-4737 hsa-miR-4738-3p hsa-miR-4738-5p hsa-miR-4739 hsa-miR-4742-3p hsa-miR-4745-5p hsa-miR-4746-3p hsa-miR-4747-5p hsa-miR-4748 hsa-miR-4749-3p hsa-miR-4749-5p hsa-miR-4751 hsa-miR-4753-3p
hsa-miR-4753-5p hsa-miR-4755-3p hsa-miR-4756-3p hsa-miR-4756-5p hsa-miR-4757-3p hsa-miR-4757-5p hsa-miR-4758-3p hsa-miR-4758-5p hsa-miR-4760-3p hsa-miR-4762-5p hsa-miR-4763-3p hsa-miR-4763-5p hsa-miR-4764-5p hsa-miR-4765 hsa-miR-4766-3p hsa-miR-4767 hsa-miR-4768-3p hsa-miR-4768-5p hsa-miR-4769-5p hsa-miR-4770 hsa-miR-4771 hsa-miR-4772-3p hsa-miR-4773 hsa-miR-4775 hsa-miR-4776-5p
hsa-miR-4777-3p hsa-miR-4778-3p hsa-miR-4778-5p hsa-miR-4779 hsa-miR-4780 hsa-miR-4781-3p hsa-miR-4782-5p hsa-miR-4784 hsa-miR-4785 hsa-miR-4786-5p hsa-miR-4787-3p hsa-miR-4789-3p hsa-miR-4789-5p hsa-miR-4793-3p hsa-miR-4793-5p hsa-miR-4795-3p hsa-miR-4795-5p hsa-miR-4796-3p hsa-miR-4797-3p hsa-miR-4797-5p hsa-miR-4799-5p hsa-miR-4800-5p hsa-miR-4801 hsa-miR-4803 hsa-miR-4804-3p
hsa-miR-4804-5p hsa-miR-483-3p hsa-miR-483-5p hsa-miR-484 hsa-miR-485-3p hsa-miR-485-5p hsa-miR-486-3p hsa-miR-486-5p hsa-miR-487a-3p hsa-miR-487a-5p hsa-miR-487b-3p hsa-miR-487b-5p hsa-miR-488-3p hsa-miR-488-5p hsa-miR-489-3p hsa-miR-490-3p hsa-miR-490-5p hsa-miR-491-3p hsa-miR-491-5p hsa-miR-493-3p hsa-miR-493-5p hsa-miR-494-3p hsa-miR-495-3p hsa-miR-496 hsa-miR-497-3p
hsa-miR-497-5p hsa-miR-498-5p hsa-miR-4999-5p hsa-miR-499a-3p hsa-miR-499a-5p hsa-miR-499b-5p hsa-miR-5000-3p hsa-miR-5000-5p hsa-miR-5001-5p hsa-miR-5003-3p hsa-miR-5004-5p hsa-miR-5006-5p hsa-miR-5007-5p hsa-miR-5008-5p hsa-miR-5009-3p hsa-miR-500a-3p hsa-miR-500a-5p hsa-miR-500b-3p hsa-miR-501-3p hsa-miR-501-5p hsa-miR-5010-3p hsa-miR-5010-5p hsa-miR-5011-5p hsa-miR-502-3p hsa-miR-502-5p
hsa-miR-503-3p hsa-miR-503-5p hsa-miR-504-3p hsa-miR-504-5p hsa-miR-505-3p hsa-miR-505-5p hsa-miR-506-3p hsa-miR-506-5p hsa-miR-508-3p hsa-miR-5087 hsa-miR-5088-3p hsa-miR-5089-3p hsa-miR-509-3-5p hsa-miR-509-5p hsa-miR-5090 hsa-miR-5091 hsa-miR-510-3p hsa-miR-510-5p hsa-miR-5100 hsa-miR-511-3p hsa-miR-512-3p hsa-miR-512-5p hsa-miR-513a-3p hsa-miR-513a-5p hsa-miR-513b-3p
hsa-miR-513b-5p hsa-miR-513c-3p hsa-miR-513c-5p hsa-miR-514a-3p hsa-miR-514b-3p hsa-miR-514b-5p hsa-miR-515-3p hsa-miR-515-5p hsa-miR-516a-3p hsa-miR-516a-5p hsa-miR-516b-3p hsa-miR-516b-5p hsa-miR-517-5p hsa-miR-5186 hsa-miR-5187-3p hsa-miR-5187-5p hsa-miR-5189-5p hsa-miR-518a-5p hsa-miR-518c-5p hsa-miR-5191 hsa-miR-5192 hsa-miR-5193 hsa-miR-5194 hsa-miR-5196-3p hsa-miR-5196-5p
hsa-miR-5197-3p hsa-miR-5197-5p hsa-miR-519a-3p hsa-miR-519b-3p hsa-miR-519c-3p hsa-miR-519d-3p hsa-miR-519d-5p hsa-miR-519e-3p hsa-miR-519e-5p hsa-miR-520a-3p hsa-miR-520a-5p hsa-miR-520b-3p hsa-miR-520c-3p hsa-miR-520d-3p hsa-miR-520d-5p hsa-miR-520e-3p hsa-miR-520f-3p hsa-miR-520f-5p hsa-miR-520g-3p hsa-miR-520h hsa-miR-522-3p hsa-miR-524-5p hsa-miR-525-5p hsa-miR-526b-3p hsa-miR-526b-5p
hsa-miR-527 hsa-miR-532-3p hsa-miR-539-3p hsa-miR-541-3p hsa-miR-541-5p hsa-miR-542-3p hsa-miR-542-5p hsa-miR-543 hsa-miR-544a hsa-miR-544b hsa-miR-545-3p hsa-miR-545-5p hsa-miR-548a-3p hsa-miR-548a-5p hsa-miR-548aa hsa-miR-548ab hsa-miR-548ac hsa-miR-548ad-5p hsa-miR-548ae-3p hsa-miR-548ae-5p hsa-miR-548ah-3p hsa-miR-548ah-5p hsa-miR-548aj-3p hsa-miR-548aj-5p hsa-miR-548ak
hsa-miR-548am-3p hsa-miR-548am-5p hsa-miR-548an hsa-miR-548ap-3p hsa-miR-548ap-5p hsa-miR-548aq-3p hsa-miR-548aq-5p hsa-miR-548ar-3p hsa-miR-548ar-5p hsa-miR-548as-3p hsa-miR-548as-5p hsa-miR-548at-3p hsa-miR-548au-3p hsa-miR-548au-5p hsa-miR-548av-5p hsa-miR-548aw hsa-miR-548ay-3p hsa-miR-548ay-5p hsa-miR-548az-3p hsa-miR-548az-5p hsa-miR-548b-5p hsa-miR-548bb-3p hsa-miR-548bb-5p hsa-miR-548c-3p hsa-miR-548c-5p
hsa-miR-548d-3p hsa-miR-548d-5p hsa-miR-548e-3p hsa-miR-548e-5p hsa-miR-548f-3p hsa-miR-548f-5p hsa-miR-548g-5p hsa-miR-548h-3p hsa-miR-548h-5p hsa-miR-548i hsa-miR-548j-3p hsa-miR-548j-5p hsa-miR-548k hsa-miR-548l hsa-miR-548m hsa-miR-548n hsa-miR-548o-3p hsa-miR-548o-5p hsa-miR-548p hsa-miR-548q hsa-miR-548s hsa-miR-548t-3p hsa-miR-548t-5p hsa-miR-548w hsa-miR-548x-3p
hsa-miR-548x-5p hsa-miR-548y hsa-miR-548z hsa-miR-551b-5p hsa-miR-552-3p hsa-miR-552-5p hsa-miR-554 hsa-miR-555 hsa-miR-556-5p hsa-miR-5571-5p hsa-miR-5572 hsa-miR-5579-5p hsa-miR-558 hsa-miR-5580-3p hsa-miR-5580-5p hsa-miR-5581-3p hsa-miR-5582-3p hsa-miR-5582-5p hsa-miR-5584-5p hsa-miR-5585-3p hsa-miR-5586-3p hsa-miR-5587-5p hsa-miR-5589-3p hsa-miR-5589-5p hsa-miR-559
hsa-miR-5590-3p hsa-miR-5591-3p hsa-miR-5591-5p hsa-miR-561-3p hsa-miR-563 hsa-miR-564 hsa-miR-567 hsa-miR-568 hsa-miR-5680 hsa-miR-5681a hsa-miR-5681b hsa-miR-5682 hsa-miR-5683 hsa-miR-5684 hsa-miR-5685 hsa-miR-5688 hsa-miR-5689 hsa-miR-569 hsa-miR-5690 hsa-miR-5691 hsa-miR-5692a hsa-miR-5692b hsa-miR-5692c hsa-miR-5693 hsa-miR-5695
hsa-miR-5697 hsa-miR-5698 hsa-miR-5699-3p hsa-miR-5699-5p hsa-miR-570-3p hsa-miR-5701 hsa-miR-5703 hsa-miR-5706 hsa-miR-571 hsa-miR-572 hsa-miR-573 hsa-miR-574-3p hsa-miR-574-5p hsa-miR-575 hsa-miR-576-3p hsa-miR-576-5p hsa-miR-578 hsa-miR-5787 hsa-miR-581 hsa-miR-582-5p hsa-miR-583 hsa-miR-584-3p hsa-miR-584-5p hsa-miR-585-3p hsa-miR-586
hsa-miR-587 hsa-miR-588 hsa-miR-589-3p hsa-miR-590-3p hsa-miR-593-3p hsa-miR-593-5p hsa-miR-595 hsa-miR-596 hsa-miR-597-5p hsa-miR-599 hsa-miR-601 hsa-miR-603 hsa-miR-604 hsa-miR-605-3p hsa-miR-605-5p hsa-miR-607 hsa-miR-6070 hsa-miR-6072 hsa-miR-6073 hsa-miR-6074 hsa-miR-6077 hsa-miR-6079 hsa-miR-608 hsa-miR-6080 hsa-miR-6081
hsa-miR-6083 hsa-miR-6085 hsa-miR-6086 hsa-miR-6088 hsa-miR-6089 hsa-miR-6090 hsa-miR-610 hsa-miR-612 hsa-miR-6124 hsa-miR-6126 hsa-miR-6127 hsa-miR-6129 hsa-miR-6130 hsa-miR-6131 hsa-miR-6132 hsa-miR-6133 hsa-miR-6134 hsa-miR-615-3p hsa-miR-615-5p hsa-miR-616-5p hsa-miR-6165 hsa-miR-618 hsa-miR-619-3p hsa-miR-619-5p hsa-miR-620
hsa-miR-622 hsa-miR-624-3p hsa-miR-624-5p hsa-miR-625-3p hsa-miR-625-5p hsa-miR-626 hsa-miR-628-3p hsa-miR-628-5p hsa-miR-629-3p hsa-miR-630 hsa-miR-632 hsa-miR-635 hsa-miR-636 hsa-miR-637 hsa-miR-639 hsa-miR-640 hsa-miR-641 hsa-miR-642a-3p hsa-miR-642a-5p hsa-miR-642b-3p hsa-miR-645 hsa-miR-646 hsa-miR-647 hsa-miR-6499-3p hsa-miR-650
hsa-miR-6500-3p hsa-miR-6500-5p hsa-miR-6501-3p hsa-miR-6501-5p hsa-miR-6502-3p hsa-miR-6503-3p hsa-miR-6503-5p hsa-miR-6504-3p hsa-miR-6505-5p hsa-miR-6506-5p hsa-miR-6507-3p hsa-miR-6507-5p hsa-miR-6508-3p hsa-miR-6508-5p hsa-miR-6509-5p hsa-miR-651-3p hsa-miR-651-5p hsa-miR-6510-3p hsa-miR-6510-5p hsa-miR-6511a-3p hsa-miR-6511a-5p hsa-miR-6511b-3p hsa-miR-6512-5p hsa-miR-6513-5p hsa-miR-6514-5p
hsa-miR-6515-3p hsa-miR-6515-5p hsa-miR-6516-3p hsa-miR-6516-5p hsa-miR-652-5p hsa-miR-653-3p hsa-miR-653-5p hsa-miR-654-3p hsa-miR-654-5p hsa-miR-655-5p hsa-miR-656-3p hsa-miR-657 hsa-miR-658 hsa-miR-660-3p hsa-miR-661 hsa-miR-663a hsa-miR-663b hsa-miR-664b-5p hsa-miR-665 hsa-miR-668-3p hsa-miR-668-5p hsa-miR-6715a-3p hsa-miR-6720-3p hsa-miR-6721-5p hsa-miR-6722-3p
hsa-miR-6726-3p hsa-miR-6726-5p hsa-miR-6727-3p hsa-miR-6728-3p hsa-miR-6729-3p hsa-miR-6729-5p hsa-miR-6730-3p hsa-miR-6730-5p hsa-miR-6731-5p hsa-miR-6732-3p hsa-miR-6732-5p hsa-miR-6733-3p hsa-miR-6733-5p hsa-miR-6734-3p hsa-miR-6734-5p hsa-miR-6735-3p hsa-miR-6735-5p hsa-miR-6736-3p hsa-miR-6736-5p hsa-miR-6737-5p hsa-miR-6738-5p hsa-miR-6739-5p hsa-miR-6740-5p hsa-miR-6741-3p hsa-miR-6742-3p
hsa-miR-6743-5p hsa-miR-6744-3p hsa-miR-6744-5p hsa-miR-6745 hsa-miR-6746-5p hsa-miR-6747-3p hsa-miR-6747-5p hsa-miR-6748-3p hsa-miR-6749-3p hsa-miR-6749-5p hsa-miR-6750-5p hsa-miR-6751-3p hsa-miR-6752-3p hsa-miR-6752-5p hsa-miR-6753-3p hsa-miR-6753-5p hsa-miR-6754-3p hsa-miR-6754-5p hsa-miR-6755-3p hsa-miR-6755-5p hsa-miR-6756-5p hsa-miR-6757-5p hsa-miR-6758-5p hsa-miR-6759-5p hsa-miR-676-3p
hsa-miR-676-5p hsa-miR-6760-3p hsa-miR-6760-5p hsa-miR-6761-5p hsa-miR-6762-3p hsa-miR-6763-5p hsa-miR-6764-3p hsa-miR-6764-5p hsa-miR-6765-3p hsa-miR-6765-5p hsa-miR-6766-5p hsa-miR-6768-3p hsa-miR-6768-5p hsa-miR-6769a-3p hsa-miR-6769b-3p hsa-miR-6770-3p hsa-miR-6770-5p hsa-miR-6771-3p hsa-miR-6772-3p hsa-miR-6773-3p hsa-miR-6774-5p hsa-miR-6775-5p hsa-miR-6776-5p hsa-miR-6778-3p hsa-miR-6778-5p
hsa-miR-6779-5p hsa-miR-6780a-3p hsa-miR-6780a-5p hsa-miR-6780b-3p hsa-miR-6780b-5p hsa-miR-6781-3p hsa-miR-6781-5p hsa-miR-6782-3p hsa-miR-6783-3p hsa-miR-6783-5p hsa-miR-6785-5p hsa-miR-6786-5p hsa-miR-6787-3p hsa-miR-6787-5p hsa-miR-6789-3p hsa-miR-6789-5p hsa-miR-6790-3p hsa-miR-6790-5p hsa-miR-6791-3p hsa-miR-6791-5p hsa-miR-6792-3p hsa-miR-6792-5p hsa-miR-6793-3p hsa-miR-6794-3p hsa-miR-6794-5p
hsa-miR-6795-5p hsa-miR-6796-5p hsa-miR-6797-5p hsa-miR-6798-5p hsa-miR-6799-5p hsa-miR-6800-3p hsa-miR-6801-5p hsa-miR-6802-5p hsa-miR-6803-3p hsa-miR-6804-3p hsa-miR-6804-5p hsa-miR-6805-3p hsa-miR-6805-5p hsa-miR-6807-5p hsa-miR-6808-3p hsa-miR-6808-5p hsa-miR-6809-3p hsa-miR-6810-5p hsa-miR-6812-5p hsa-miR-6813-5p hsa-miR-6815-3p hsa-miR-6815-5p hsa-miR-6816-3p hsa-miR-6816-5p hsa-miR-6817-3p
hsa-miR-6818-3p hsa-miR-6818-5p hsa-miR-6819-5p hsa-miR-6820-3p hsa-miR-6820-5p hsa-miR-6821-3p hsa-miR-6822-5p hsa-miR-6823-3p hsa-miR-6823-5p hsa-miR-6824-3p hsa-miR-6825-5p hsa-miR-6826-5p hsa-miR-6827-3p hsa-miR-6827-5p hsa-miR-6828-3p hsa-miR-6828-5p hsa-miR-6829-3p hsa-miR-6829-5p hsa-miR-6830-5p hsa-miR-6831-5p hsa-miR-6832-3p hsa-miR-6832-5p hsa-miR-6833-3p hsa-miR-6834-5p hsa-miR-6835-3p
hsa-miR-6835-5p hsa-miR-6836-3p hsa-miR-6836-5p hsa-miR-6837-3p hsa-miR-6837-5p hsa-miR-6838-3p hsa-miR-6838-5p hsa-miR-6840-3p hsa-miR-6841-3p hsa-miR-6841-5p hsa-miR-6842-3p hsa-miR-6842-5p hsa-miR-6843-3p hsa-miR-6845-3p hsa-miR-6846-5p hsa-miR-6847-5p hsa-miR-6848-3p hsa-miR-6848-5p hsa-miR-6849-3p hsa-miR-6851-5p hsa-miR-6852-5p hsa-miR-6854-5p hsa-miR-6855-3p hsa-miR-6855-5p hsa-miR-6856-5p
hsa-miR-6857-3p hsa-miR-6857-5p hsa-miR-6858-3p hsa-miR-6858-5p hsa-miR-6859-5p hsa-miR-6860 hsa-miR-6861-5p hsa-miR-6864-3p hsa-miR-6864-5p hsa-miR-6865-5p hsa-miR-6866-3p hsa-miR-6867-3p hsa-miR-6867-5p hsa-miR-6868-3p hsa-miR-6870-3p hsa-miR-6871-3p hsa-miR-6871-5p hsa-miR-6872-3p hsa-miR-6873-3p hsa-miR-6873-5p hsa-miR-6874-5p hsa-miR-6875-3p hsa-miR-6875-5p hsa-miR-6876-3p hsa-miR-6876-5p
hsa-miR-6878-5p hsa-miR-6879-3p hsa-miR-6879-5p hsa-miR-6880-5p hsa-miR-6881-3p hsa-miR-6882-3p hsa-miR-6882-5p hsa-miR-6883-5p hsa-miR-6884-3p hsa-miR-6884-5p hsa-miR-6885-3p hsa-miR-6885-5p hsa-miR-6886-3p hsa-miR-6887-3p hsa-miR-6887-5p hsa-miR-6888-3p hsa-miR-6888-5p hsa-miR-6890-3p hsa-miR-6890-5p hsa-miR-6891-3p hsa-miR-6891-5p hsa-miR-6892-3p hsa-miR-6893-3p hsa-miR-6893-5p hsa-miR-6894-3p
hsa-miR-6894-5p hsa-miR-6895-3p hsa-miR-6895-5p hsa-miR-7-1-3p hsa-miR-7-2-3p hsa-miR-7-5p hsa-miR-708-3p hsa-miR-708-5p hsa-miR-7106-5p hsa-miR-7107-3p hsa-miR-7107-5p hsa-miR-7108-3p hsa-miR-7108-5p hsa-miR-7109-5p hsa-miR-7110-3p hsa-miR-7110-5p hsa-miR-7111-3p hsa-miR-7112-3p hsa-miR-7113-3p hsa-miR-7113-5p hsa-miR-7114-3p hsa-miR-7114-5p hsa-miR-7150 hsa-miR-7151-3p hsa-miR-7151-5p
hsa-miR-7152-3p hsa-miR-7152-5p hsa-miR-7153-3p hsa-miR-7154-3p hsa-miR-7155-5p hsa-miR-7156-3p hsa-miR-7157-5p hsa-miR-7158-3p hsa-miR-7158-5p hsa-miR-7159-3p hsa-miR-7160-5p hsa-miR-7161-5p hsa-miR-7162-3p hsa-miR-7162-5p hsa-miR-744-3p hsa-miR-744-5p hsa-miR-7515 hsa-miR-758-5p hsa-miR-759 hsa-miR-760 hsa-miR-761 hsa-miR-762 hsa-miR-764 hsa-miR-765 hsa-miR-766-3p
hsa-miR-766-5p hsa-miR-767-3p hsa-miR-767-5p hsa-miR-769-5p hsa-miR-770-5p hsa-miR-7702 hsa-miR-7703 hsa-miR-7704 hsa-miR-7705 hsa-miR-7706 hsa-miR-7843-5p hsa-miR-7845-5p hsa-miR-7847-3p hsa-miR-7849-3p hsa-miR-7850-5p hsa-miR-7852-3p hsa-miR-7853-5p hsa-miR-7854-3p hsa-miR-7856-5p hsa-miR-7973 hsa-miR-7974 hsa-miR-7977 hsa-miR-802 hsa-miR-8052 hsa-miR-8054
hsa-miR-8055 hsa-miR-8060 hsa-miR-8062 hsa-miR-8063 hsa-miR-8064 hsa-miR-8065 hsa-miR-8066 hsa-miR-8067 hsa-miR-8068 hsa-miR-8069 hsa-miR-8071 hsa-miR-8072 hsa-miR-8073 hsa-miR-8074 hsa-miR-8075 hsa-miR-8077 hsa-miR-8078 hsa-miR-8079 hsa-miR-8080 hsa-miR-8082 hsa-miR-8083 hsa-miR-8085 hsa-miR-8089 hsa-miR-8485 hsa-miR-873-3p
hsa-miR-873-5p hsa-miR-874-3p hsa-miR-875-3p hsa-miR-875-5p hsa-miR-876-3p hsa-miR-877-3p hsa-miR-877-5p hsa-miR-887-5p hsa-miR-889-5p hsa-miR-890 hsa-miR-891a-3p hsa-miR-891b hsa-miR-892a hsa-miR-892b hsa-miR-892c-5p hsa-miR-9-5p hsa-miR-920 hsa-miR-922 hsa-miR-924 hsa-miR-92a-1-5p hsa-miR-92a-2-5p hsa-miR-92a-3p hsa-miR-92b-3p hsa-miR-92b-5p hsa-miR-93-3p
hsa-miR-93-5p hsa-miR-935 hsa-miR-936 hsa-miR-938 hsa-miR-939-3p hsa-miR-939-5p hsa-miR-940 hsa-miR-942-3p hsa-miR-942-5p hsa-miR-944 hsa-miR-95-3p hsa-miR-9500 hsa-miR-96-3p hsa-miR-96-5p hsa-miR-98-5p hsa-miR-99a-5p hsa-miR-99b-5p

microRNA set: JAK-STAT signaling pathway
